Organism: Homo sapiens
Source: Enrichr library GO Biological Process 2026
Set type: genes annotated to a Gene Ontology biological process
Resource: http://www.geneontology.org/

Genes (115):
AFAP1L2 AGER AIF1 AKIRIN2 APP ARHGEF2 ARRB1 BCL10 BPI BSG C1QTNF3 C1QTNF4 C5AR2 CARD9 CD200 CD200R1 CD47 CD74 CLEC7A CX3CL1 CYBA DEFB124 DHX35 DHX9 ELF4
EOLA1 EREG F2R F2RL1 FOXJ1 GAS6 GBA1 GHRL GHSR HLA-B HMGB1 HSPD1 HYAL2 IFIH1 IFNG IL10 IL16 IL17A IL17D IL17F IL17RA IL1A IL1B IL33 IL37
IL6 IL6R INAVA IRAK3 ISL1 LBP LEP LGALS9 LILRA2 LILRA5 LILRB2 LILRB4 LPL MAPK13 MAPKAPK2 MAVS MYD88 NCKAP1L NLRC3 NLRP10 NLRP12 NMB NMBR NOD2 NOS2
ORM1 PLCG2 POU2AF1 POU2F2 PTPN22 PTPN6 PYCARD RAB7B RELA RIGI SCIMP SELENOS SETD4 SIGLEC16 SIRPA SLAMF1 SPHK2 STAT3 SYK SYT11 TGFB1 TIRAP TLR1 TLR2 TLR3
TLR4 TLR6 TLR7 TLR8 TLR9 TNF TNFAIP3 TNFSF4 TREM2 TSLP TWIST1 TYROBP WNT5A XBP1 ZC3H12A

Gene list: Regulation of Interleukin-6 Production (GO:0032675)
